Gene set: NIHOVCAR3 (part 2 of 2)
Species: Homo sapiens
Database: Harmonizome dataset CCLE Cell Line Gene CNV Profiles
Description: Human caucasian ovary adenocarcinoma cell line; established from a 60 years old caucasian female. (BRENDA Tissue and Enzyme Source Ontology, BTO_0000812)
Set type: cell line
Association: gene-cell line associations by copy number variation of gene across cell lines
Measurement: copy number variation by microarray

Low copy number, continued:
CD226, CDH2, LINC00273, ARHGEF9, PKD1L2, TRDN, LHPP, CTF1, FBXL19-AS1, BCL7C, MIR762, HSD3B7, STX1B, MIR4519, ORAI3, FBXL19, SETD1A, STX4, TNFRSF19, CLUHP3, LRRFIP1, LOC400655, ZNF646, ZNF668, LOC100505776,
AHSP, YBX3P1, ZNF843, COX6A2, PYDC1, PRSS53, VKORC1, ABCA12, SOCS6, ITGAD, ITGAX, ZNF629, ARMC5, TGFB1I1, SLC5A2, PYCARD, TRIM72, ZNF764, DCTPP1, ZNF771, SLC14A2, FUS, DKFZp434L192, BCKDK, ANKS1B,
SEPHS2, LOC650226, MIR4518, ZNF747, C16orf54, KIF22, MAZ, PRRT2, ZG16, CDIPTOSP, CDIPT, PAGR1, MVP, SEZ6L2, ASPHD1, KCTD13, TMEM219, ITGAM, HCN4, LOC730183, SNORA30, FBRS, SRCAP, LOC100862671, PRSS8,
PRSS36, KAT8, RUSF1, ZNF267, TBC1D10B, SEPTIN1, MYL11, ZNF48, ZNF785, ZNF688, ZNF689, CD19, NFATC2IP, MIR4517, RABEP2, SPNS1, LAT, SH2B1, LOC100289092, ATP2A1, ATXN2L, TUFM, MIR4721, QPRT, CD2BP2,
ZNF813, ZNF768, ITGAL, SPN, PHKG2, RNF40, CFAP119, KRABD5, CCDC102B, REC114, RRN3P2, INSYN1, CD276, TBC1D21, ZNF808, TPM3P9, BIRC8, FAM90A27P, VN1R4, SMG1P5, ZNF845, MIR4749, PTOV1, C16orf82, MIR4751,
SLC7A5P1, PRR14, LOC283731, ISLR2, ISLR, STRA6, STOML1, GOLGA6A, LOC554206, SESTD1, COG7, DNAJC24, NPTN, LOXL1-AS1, ZNF137P, ZNF701, ZNF534, ZNF347, ZNF611, ZNF600, ZNF321P, ZNF320, IL21R-AS1, PTOV1-AS1, VN1R2,
NEO1, TBC1D17, MIR4750, IL27, CLN3, APOBR, NUPR1, SBK1, SIGLEC16, NLRP4, MIR3180-4, FLJ21408, HS3ST2, LINC00906, LCMT1-AS2, ZKSCAN2, MIEN1, MIR4728, TCAP, PNMT, STARD3, PGAP3, LOXL1, ZNF610, ZNF880,
MIR643, ZNF528, SGF29, SULT1A2, EARS2, GGA2, PDILT, CHP2, ERCC4, RCN3, RRN3, SCNN1G, ZNF665, ADM5, CPT1C, MIR5088, PRMT1, BCL2L12, IRF3, SCAF1, NOSIP, PRRG2, RRAS, PRR12, FAM219B,
MPI, LYRM1, PPP2R1A, ZNF836, ZNF616, FUZ, MED25, NEUROD2, PPP1R1B, ZNF761, ZNF765, ZNF677, MIR193B, MIR365A, BFAR, PNKP, AKT1S1, NLRP13, ERVV-1, ERVV-2, XPO6, RBBP6, ANKS4B, ZP2, LDAF1,
ABCA15P, CRYM, UMOD, LOC643542, AQP8, LCMT1, ZNF284, UBFD1, GRB7, KDM8, LOC729739, CYP11A1, MIR484, EDC3, CYP1A1, CLK3, SEMA7A, ZNF766, ZNF480, CPEB1, NEIL1, MIR631, MAN2C1, GOLGA6D, GOLGA6C,
MIR4313, CIMAP1C, DNM1P35, COMMD4, SNX33, CSPG4, IMP3, SNUPN, HAPSTR1, ATF7IP2, PPCDC, COX5A, RPP25, FCGRT, TNRC6A, ZNF578, SLC5A11, MIR150, SNORD32A, SNORD34, SNORD33, RPL13A, RPS11, SNORD35A, SNORD35B,
DCUN1D3, LOC81691, ACSM3, THUMPD1, ERI2, MOSMO, ZNF415, UQCRC2, VWA3A, UQCRFS1, TSKS, AP2A1, ZNF160, SCAMP2, ZNF702P, ZNF816, RRN3P1, ZNF816-ZNF321P, MPV17L, MEX3B, IZUMO2, SNAR-D, SNAR-B2, SNAR-B1, MRTFB,
BCAR4, STARD5, TMC3, MIR549A, CFAP161, ESPNP, ZNF473, SIGLEC11, NSMCE1, RSL1D1, CRTC3, CHRNA5, CHRNA3, CHRNB4, GP2, APOE, TOMM40, NECTIN2, HAS1, MIR125A, MIR99B, MIRLET7E, ARID3B, FPR1, SPACA6,
UBL7, UBL7-DT, B9D2, EXOSC5, TMEM91, BCKDHA, TGFB1, ZNF614, BCL3, ZNF432, CEACAM16, RPL18A, JAK3, SNORA68, MIR4531, CEACAM19, F2RL3, SIN3B, MAP1S, PLA2G10, UNC13A, LOC100379224, ZNF225, ZNF224, ZNF234,
ZNF45, ZNF155, ZNF221, ZNF230, ZNF112, ZNF235, SCNN1B, NDUFAB1, FPR2, ZNF613, ZNF350, ZNF615, ZNF222, ZNF223, MARF1, ERN2, DNAH3, LMAN1L, ULK3, CPLX3, MIR4513, CSK, KCNN1, RCN2, ARRDC2,
ZPBP2, TSPAN3, IL12RB1, IDH3A, FBXO46, RSPH6A, MIR4718, PRMT2IP, FBXO22-AS1, FBXO22, FLT3LG, PIH1D1, ALDH16A1, PTPN9, UBE2Q2, ARHGAP17, DEXI, CDK12, MIR642B, MIR642A, ZNF285, TEKTL1, NR2F6, OCEL1, CASP14, USE1,
MRPL34, DDA1, GTPBP3, ANO8, MVB12A, BST2, USHBP1, ANKLE1, BABAM1, ABHD8, NUBP1, TVP23A, NXNL1, EMP2, PLVAP, MIA-RAB4B, RAB4B-EGLN2, EGLN2, SNRPA, RAB4B, MIA, DKFZP434J0226, IGFL2, SCAMP5, PGLS,
SLC27A1, WIZ, MIR1470, RASAL3, PGLYRP2, SLC1A6, PSG3, IGSF23, LOC645752, PDZD9, ACSM1, GSDMB, ATF5, TNFRSF17, CACNG3, KCNC3, NAPSB, MYH14, OR7A5, OR7A10, OR7C1, LRRC4B, ASPDH, JOSD2, EMC10,
NR1H2, POLD1, GARIN5A, SPIB, SYT3, NAPSA, ZNF333, OR7A17, IL21R, EFL1, USP31, OR7C2, ZNF180, PSG8, ZNF229, GTF3C1, NLRP5, DMWD, DMPK, HDDC3, MAN2A2, FES, FURIN, PRC1-AS1, PRC1,
MESP1, PEX11A, WDR93, PLIN1, ZC3H7A, CEMIP, ZNF525, DNAJA4, SKIC8, CRABP1, RRM2, ACSBG1, GSPT1, NLRP8, HYKK, TAOK2, PSMA4, IKZF3, GABARAPL3, CBLC, TRAPPC6A, APOC4-APOC2, RELB, CLASRP, APOC4,
APOC1, GEMIN7, APOC1P1, ZNF296, PPP1R37, BCAM, TICRR, APOC2, CYP4F3, CYP4F22, BLOC1S3, EXOC3L2, AXL, B3GNT8, CYP2A13, ERICH4, DMAC2, CYP2S1, CYP2B7P, INSL3, B3GNT3, GIPR, SNRPD2, QPCTL, FCHO1,
NIBAN3, HAUS8, PALB2, C15orf40, OR10H5, CYP4F24P, OR10H3, RAMAC, WHAMM, FSD2, SCARNA15, ZNF226, ZNF227, LOC100505715, ZNF233, ZNF649, OR10H4, CCDC33, LINC00661, LINC00905, PLK1, DCTN5, CYP1A2, DKKL1, SLC17A7,
GFY, PTH2, CHERP, GALP, C19orf44, NOTCH3, CCDC124, LYPD4, DMRTC2, ARHGEF1, RPS19, CD79A, RABAC1, ATP1A3, LINC00597, KRTAP9-9, BCL2A1, ST20-AS1, MAST3, ZFAND6, SLC5A5, HMG20A, LOC388553, SIX5, SYMPK,
NANOS2, ACSM5, NRG4, FOXA3, OR10H1, IRF2BP1, UCA1, MYPOP, CEACAM8, SIN3A, GPR4, MIR330, EML2-AS1, EML2, TMEM186, TMEM221, OR1I1, LITAF, ACTMAP, IGFL1, IGFL3, NUMBL, COQ8B, CLEC19A, ITPRIPL2,
TMC7, COQ7, CCP110, GDE1, VPS35L, TMC5, MIR639, DNAJB1, HACL2, SYDE1, TMEM160, ORMDL3, LOC253044, CEP20, MYBPC2, UNC45A, RCCD1, MIR320E, FKRP, STRN4, SLC1A5, TNP2, PRM1, PRM3, PRM2,
SOCS1, KIF7, DNASE2, MIR5094, ARPIN, PARN, JUNB, LOC283692, LOC338963, AP3B2, CLPTM1, RTBDN, RNASEH2A, PRDX2, IL16, TLNRD1, MESD, MIR4514, MAST1, ABHD17C, IGSF6, CEACAM22P, LINC00928, CTSH, MORF4L1,
IGFL4, ADAMTS7, NGRN, CIB1, PVR, SNORD41, TTLL13, ZNF774, STAC2, CACNB1, RPL19, ARL5C, HOOK2, BEST2, GET3, TRIR, ZNF428, SRRM5, ZNF576, CADM4, CYP4F8, NKPD1, METTL22, KLF1, SYCE2,
GCDH, TMEM114, HNRNPUL1, CCDC97, SMIM7, NOVA2, FAM32A, RAB8A, CIB3, HSH2D, CEACAM7, CEACAM21, CEACAM4, COLGALT1, ZNF404, IREB2, KRTAP4-9, KRTAP4-1, KRTAP4-3, KRTAP4-2, KRTAP4-5, KRTAP4-4, KRTAP4-6, TM2D3, CLEC11A,
CD37, TEAD2, KRT10-AS1, KRT39, KRT12, KRT23, KRT20, KRT10, KRT28, KRTAP3-1, KRTAP3-2, KRTAP3-3, KRT40, ZNF577, KRTAP1-5, KASH5, ZSCAN5B, ZSCAN5A, ZNF787, ZNF444, EPHX3, CALR3, BRD4, ARL6IP1, CEACAM3,
GRIK5, ZNF574, CEACAM6, KRTAP9-2, RASGRF1, TYRO3P, ST20, LINC00927, ZC3H4, ETFA, KRTAP9-4, LOC91450, SH2D7, PALM3, TBC1D2B, DCAF15, PODNL1, IL27RA, RLN3, BRME1, CC2D1A, CEACAM1, PLXDC1, FBXO47, LRRC37A11P,
ACSM2A, PNMA8B, PNMA8A, CDR2, CIITA, TEKT5, ITPKC, ERCC1, POLR1G, PPM1N, SYT17, FOSB, RTN2, SMG1, IER2, STX10, NMB, SPDYE7P, LINC00933, WDR73, NACC1, LYL1, TRMT1, SEC11A, ZSCAN2,
SCAND2P, ALPK3, SBDSP1, PPP1R13L, NDUFB7, UBE2Q2P1, CLEC17A, KRT26, KRT25, KRT27, IGFBP4, MED1, KRT222, SMARCE1, NPAS1, GJD3, LRRC3C, ARHGAP35, GSDMA, PSMD3, CSF3, EEF2K, LINGO1, C19orf81, ASB9P1,
PTGIR, DACT3, GNG8, DACT3-AS1, PRKD2, SNAR-E, SAE1, AP2S1, BLM, SV2B, RMI2, MESP2, IDH2, ARPIN-AP3S2, AP3S2, C15orf32, ANPEP, LOC283693, KNOP1, RHCG, MIR9-3, ZNF473CR, CCDC61, MIR769, PGLYRP1,
GDPGP1, FBXW9, DHPS, MAN2B1, WDR83, WDR83OS, IQGAP1, TNPO2, ETHE1, LYPD3, ZNF575, PHLDB3, KCNN4, IRGC, SMG9, LYPD5, PLAUR, IRGQ, PINLYP, ZNF83, TPM4, GADD45GIP1, NWD1, RAD23A, DAND5,
FARSA, CYP2G1P, CALR, GIPC1, PTGER1, KLF2, CEACAM5, ADGRE5, DDX39A, MIR4515, BNC1, GPR32, TM6SF1, SNORD88C, HDGFL3, ZNF283, CPAMD8, EPS15L1, KRTAP9-1, KRTAP4-12, KRTAP4-8, SHANK1, MIR4324, SLC6A16, FPR3,
KRTAP1-3, KRTAP4-7, TARS3, RPS15A, MIR9-3HG, MIR184, ZNF841, ANKRD34C, SULT1A1, SLC6A10P, FAH, ZNF468, ADGRL1, RFX1, LOC100507373, ASF1B, SAMD1, PRKACA, LOC113230, MIR181D, MIR181C, MIR24-2, MIR27A, NANOS3, MIR23AHG,
MIR23A, MRI1, C19orf53, YJU2B, ZSWIM4, GSK3A, ERF, ZNF526, CXCL17, LASP1NB, LOC100131347, LOC100507217, PPP5D1P, CACNA1A, POLR3E, GPR179, MRPL45, VASP, CCDC8, LINC00662, TNS4, ADGRE3, CCR7, RRN3P3, ADGRE2,
NR1D1, SPMAP1, MIR4727, SNORA21, CWC25, PIP4K2B, ACSM2B, METTL9, MIR3190, MIR3191, BBC3, INAFM1, SEMA4B, CLEC16A, FAM174B, ST8SIA2, TXNDC11, KRTAP9-8, TMEM86B, GPRC5B, CEACAM20, POLG, NTAN1, ZNF564, MEIS3,
LINS1, ALDH1A3, ASB7, LOC646938, ZNF791, CCDC200, TMEM106A, NBR1, STAG3L3, PPP6R1, HSPBP1, LOC541473, BRSK1, TMEM38A, ZNF175, LINC01530, CEACAM18, SIGLEC8, SIGLEC6, PKN1, AP1M1, NSUN5P2, SNORD88A, SNORD88B, ACP4,
C19orf48P, KLK3, MYO9B, CPPED1, KRTAP17-1, KRTAP16-1, MLXIPL, TBL2, BCL7B, SIGLEC9, SIGLEC7, USP7, PMM2, OR4F15, MIR4323, LOC100505622, OR4F6, NPIPB5, SMG1P1, MTHFS, ST20-MTHFS, NCF1B, GTF2IRD2P1, MINAR1, DEDD2,
KRT31, LOC100505782, KRT38, NAPA-AS1, KPTN, NAPA, ZNF784, MIR3175, EIF1, GAST, FKBP6, FZD9, MIR4726, MIR4734, PCGF2, TRIM50, MLLT6, SOCS7, CISD3, PSMB3, EPOP, ZNF442, NSUN5, PPP5C, ZNF799,
NFIX, FBXL20, TECR, KRT24, CDC6, RARA, THRA, TOP2A, MED24, AKAP8, SNAR-F, KCNJ14, CYTH2, RLBP1, ABHD2, FANCI, RAPGEFL1, RPL23, ABCC6P2, SNN, PRG1, TEX101, CCDC9, ZNF710, DDX11L10,
PCAT19, MARK4, VPS33B, STAG3L1, TRIM74, TRIM73, CASTOR2, PSTPIP1, LINC00930, KRT34, CKM, FUT1, RASIP1, FGF21, MAMSTR, IZUMO1, SELENOW, TPRX1, NOP53, SNORD23, PTPRH, EMP3, ZNF709, TMEM143, ODAD1,
ZNF114, PTGES3L, NBR2, IFI35, AARSD1, RND2, PTGES3L-AARSD1, VAT1, RPL27, G6PC1, CARD8-AS1, SLC8A2, OR10H2, SIGLEC17P, CD33, IGLON5, SIGLECL1, SIGLEC10, LOC100129083, CLDND2, C19orf84, VSIG10L, ETFB, NKG7, LIM2,
KLK5, KLK8, KLK9, KLK12, KLK13, KLK10, KLK11, KLK14, CTU1, LOC100507472, VPS37D, METTL27, CLDN3, CLDN4, ABHD11, BICDL3P, SSC5D, SBK2, SBK3, TMEM270, ZNF628, NAT14, SHISA7, ISOC2, ZNF865,
ZNF524, ZNF579, FIZ1, TMEM150B, CYP2F1, LIMK1, IL11, CYP2B6, KMT5C, COX6B2, GARIN5B, TMEM190, LAT2, EIF4H, MIR590, GTF2IRD1, PDE8A, TMEM277P, KLK1, MIR548AP, KRT33A, KRTAP4-11, NR2C2AP, RFXANK, NCF1C,
CHD2, OR4F13P, HAPLN4, NCAN, TM6SF2, TMED3, KLKP1, KLK4, KRT37, KRT17, KRT16, KRT42P, KRT36, KRT32, KRT35, ZNF541, CNFN, LIPE, TMEM145, CCDC106, ZNF581, ZNF580, EPN1, HAP1, DBP,
CA11, NTN5, SPHK2, RPL18, ZNF433, ZNF763, HIF3A, SPATA41, ZNF491, ZNF440, PMS2P5, STAG3L2, C5AR2, C5AR1, AKAP8L, LMTK3, WIPF2, MSL1, CASC3, SNX29P2, UBE2S, KATNIP, BMERB1, CALM3, EPS8L1,
AEN, MIR1179, MIR3529, MIR7-2, DNAAF3, PPP1R12C, SYT5, SYNGR4, KDELR1, RUNDC1, AOC4P, LINC00671, IL4R, SELENOS, KLK6, KLK7, HSD17B14, BCAT2, SNRPA1, STX1A, DNAJC30, ELN, MIR4284, BUD23, XRCC1,
AGBL1-AS1, KLHL25, MIR1276, CABP5, PLA2G4C, RPL28, TMEM238, BORCS8, KRT13, BORCS8-MEF2B, KRT15, KRT19, SH3GL3, NETO1, POU2F2, NSUN5P1, PSME3, AOC2, BECN1, RAMP2-AS1, AOC3, RAMP2, VPS25, WNK4, COA3,
CNTD1, RGMA, VRK3, GTF2IRD2B, RCC1L, PML, USP22, MIR4776-2, MIR4776-1, ARL17A, TTC23, FKBP10, JUP, P3H4, EFL1P1, KRT9, KRT14, CIC, PAFAH1B3, PRR19, U2AF2, POM121C, PMS2P3, SPDYE5, NLRP9,
NSFP1, LYSMD4, DNM1P46, ZNF833P, BAZ1B, ZNF823, ZNF563, OPA3, CERS3, ZNF439, ZNF441, SPACA4, SACK1E, ODAD4, ZNF28, CD177, KRTAP9-3, EHD2, POM121, CRX, LINC00052, NTRK3-AS1, MRPS11, MRPL46, DET1,
ISG20, LOC440434, TNNI3, MIR3188, JUND, LRRC25, MIR3189, GDF15, MFGE8, PGPEP1, LSM4, RFC2, KCNA7, NTF4, LIN7B, CGB8, CGB5, CGB7, CGB1, CGB2, SNAR-G1, SNAR-G2, CGB3, LHB, SNRNP70,
RUVBL2, C19orf73, TULP2, PPP1R15A, PLEKHA4, BICRA, LINC00924, ABAT, TRPM4, SULT2A1, NDUFA13, YJEFN3, CILP2, TSSK6, KLHL11, KLHL10, NT5C3B, LRRC28, SUGP1, MECP2, NKIRAS2, DNAJC7, CNP, ZNF385C, LASP1,
NLRP11, LINC00974, MEGF8, MEF2A, ZNF627, ZNF20, GHDC, SRCIN1, ZNF878, ZNF69, NEGR1, SULT2B1, CLIP2, C17orf78, ELSPBP1, MIR105-2, MIR105-1, MIR767, GTF2IRD2, NCF1, RNA5SP411, CARD8, IQCK, IQCN, LOC729966,
SSBP4, ISYNA1, DUSP14, HRC, HAPLN3, GTF2I, DHX34, DHDH, GYS1, FTL, CHSY1, GOSR1, LETR1, SIGLEC12, CIB2, SNAR-C3, SNAR-C4, KRTAP1-1, CYP4F11, LOC729737, ACLY, MAU2, MIR3202-2, MIR3202-1, MIR718,
IRAK1, L1CAM, DHX58, HSPB9, KAT2A, CCL26, PEAK1, ACP5, HIP1, ZNF625, ZNF44, ZNF788P, STAT5B, ZNF136, ZNF625-ZNF20, HCRT, KCNH4, ARHGAP23, ZNF700, LOC606724, SLX1A-SULT1A3, SLX1A, SLX1B, LOC388242, BOLA2,
LOC613038, SULT1A4, SULT1A3, BOLA2B, SLX1B-SULT1A4, GRWD1, MIR3177, ZNF653, ELOF1, PRKCSH, ODAD3, CNN1, ECSIT, ELAVL3, ZNF682, RGL3, EPOR, SWSAP1, STYXL1, GABRQ, TMEM120A, POR, SNORA14A, RHBDD2, MIR4651,
LINC02167, TNNT1, YWHAEP7, DDX52, HNF1B, ZNF443, SYNM, RAB5C, LOC729911, NUCB1, CPD, SLC35E1, TYW1B, LHX1, BTBD1, EZH1, TUBG1, MTCP1, CMC4, FUNDC2, BRCC3, CAVIN1, PSMC3IP, COASY, MLX,
CNTNAP1, PLEKHH3, CCR10, TUBG2, NAGLU, HSD17B1, CCL16, CCL23, CCL15, CCL18, CCL3, LPAR2, GMIP, PBX4, UBA52, REX1BD, TMEM59L, FKBP8, KXD1, CRLF1, ELL, TMEM187, SNORA70, RPL10, DNASE1L1,
TAFAZZIN, GDI1, FAM50A, SLC10A3, ATP6AP1, LAGE3, PLXNA3, DNM1P41, GOLGA6L5P, NR2F2, MIR1469, NARS2, ZNF844, ZNF592, HS3ST4, PPFIA3, TMEM205, RAB3D, PLPPR2, SMG1P2, ANGPTL8, JPT2, MIR2909, PDE4C, SYNRG,
GRIN2D, PGPEP1L, BAX, TIMM29, YIPF2, BSPH1, NLE1, RAD51D, FNDC8, LINC00663, SLFN12L, SLFN14, PEX12, SNORD7, MIR4714, STAT3, RETREG3, CTAG2, MIR5010, LYZL6, CCL5, HEATR9, CCL14, CCL15-CCL14, TMED1,
MIR199A1, ATP13A1, ZNF101, SSR4, PDZD4, HCFC1, AVPR2, NAA10, RENBP, ARHGAP4, ZNF275, MAGEA1, TMEM266, BGN, CCL24, MTM1, ARNT2, GRIN2A, ARRDC4, SLC35G3, UNC45B, CCDC159, SLC28A1, KANK2, ZNF253,
FATE1, MAGEA3, CETN2, AATF, BMP2, KRT33B, NPAS3, MIR638, PRKCB, LRRK1, CYP4F2, ACAN, MIR708, ZNF830, LIG3, CCT6B, RFFL, RAD51L3-RFFL, FAM169BP, CARHSP1, TMEM132E-DT, IKZF2, KLC3, SMIM9, ATP6V0A1,
RDM1, C19orf38, CARM1, LOC100130700, DUSP22, OPN1LW, IDH3G, PLXNB3, SRPK3, G6PD, FAM3A, IKBKG, DUSP9, PNCK, BCAP31, ABCD1, MAGEA8, MIR2114, SPATA8, STAT5A, UNKL, TSR3, CCDC154, GNPTG, UQCC4,
BAIAP3, SPC24, MIR5579, TSPAN16, DOCK6, ZNF93, ZNF90, CNGA2, MIR452, MAGEA4, MAGEA10, MAGEA12
